Organism: Homo sapiens
Source: Harmonizome dataset NURSA Protein Complexes
Set type: protein complex
Association: protein-protein complex associations by identification of protein in complex recovered using IP-MS
Measurement: protein complex by immuno-precipitation followed by mass spectrometry

Genes (37):
- TUBB2A (tubulin beta 2A class IIa)
- TUBA3E (tubulin alpha 3e)
- LRRC40 (leucine rich repeat containing 40)
- EIF4A2 (eukaryotic translation initiation factor 4A2)
- VIM (vimentin)
- HNRNPU (heterogeneous nuclear ribonucleoprotein U)
- CD2BP2 (CD2 cytoplasmic tail binding protein 2)
- NDRG1 (N-myc downstream regulated 1)
- SPACA7 (sperm acrosome associated 7)
- UBQLN4 (ubiquilin 4)
- PCBP1 (poly(rC) binding protein 1)
- UBQLN1 (ubiquilin 1)
- POLDIP3 (DNA polymerase delta interacting protein 3)
- RUVBL2 (RuvB like AAA ATPase 2)
- HSPA1B (heat shock protein family A (Hsp70) member 1B)
- EIF4A1 (eukaryotic translation initiation factor 4A1)
- IPO7 (importin 7)
- HSP90AA1 (heat shock protein 90 alpha family class A member 1)
- DDX17 (DEAD-box helicase 17)
- PRKAR2A (protein kinase cAMP-dependent type II regulatory subunit alpha)
- HSP90AB1 (heat shock protein 90 alpha family class B member 1)
- DDX39A (DExD-box helicase 39A)
- PCBP3 (poly(rC) binding protein 3)
- HSPA8 (heat shock protein family A (Hsp70) member 8)
- HSPA6 (heat shock protein family A (Hsp70) member 6)
- PRKAR2B (protein kinase cAMP-dependent type II regulatory subunit beta)
- KCTD3 (potassium channel tetramerization domain containing 3)
- EEF1A1 (eukaryotic translation elongation factor 1 alpha 1)
- KIF1C (kinesin family member 1C)
- TUBB6 (tubulin beta 6 class V)
- TUBB4B (tubulin beta 4B class IVb)
- HSPA5 (heat shock protein family A (Hsp70) member 5)
- GTF2I (general transcription factor IIi)
- SHKBP1 (SH3KBP1 binding protein 1)
- PCBP2 (poly(rC) binding protein 2)
- TRIP13 (thyroid hormone receptor interactor 13)
- TOP1 (DNA topoisomerase I)

Gene list: EPI-1594-1 (BMX)
